# lysine transport

Organism: Caenorhabditis elegans
Source: Gene Ontology annotations
Aspect: biological process
Evidence codes: IDA direct assay

The directed movement of lysine, 2,6-diaminohexanoic acid, into, out of or within a cell, or between cells, by means of some agent such as a transporter or pore.

Genes annotated directly (1):
- laat-1 (Lysosomal amino acid transporter 1): involved in, IDA PMID:22822152

Identifier: GO:0015819
Parent terms: is a basic amino acid transport; is a L-lysine transport
